CPT1A (Homo sapiens): relations recorded in MSigDB transcription factor motif sets

CPT1A has its expression controlled by ARNT; IRF7; MAX; MYC; MYOG; PAX4; SP1.